Organism: Schizosaccharomyces pombe
Source: PomBase single-locus phenotype annotations

Genes whose perturbation gives this phenotype (57):
- alp1 (tubulin-specific chaperone cofactor D Alp1): tsm1-512 (unknown, Not assayed or wild type, cell growth assay) PMID:9649518; alp1-t1 (unknown, microscopy) PMID:17004072
- ani1 (FKBP-type peptidyl-prolyl cis-trans isomerase): ani1delta (deletion, microscopy) PMID:29194511
- ani2 (FKBP-type peptidyl-prolyl cis-trans isomerase): ani2delta (deletion, microscopy) PMID:29194511
- atb2 (tubulin alpha 2): atb2-983 (amino_acid_mutation, Not assayed or wild type, cell growth assay) PMID:16394105
- bir1 (survivin Bir1): bir1-489-841 (partial_amino_acid_deletion, Overexpression, microscopy) PMID:11554922; bir1-deltaN488 (partial_amino_acid_deletion, Overexpression, microscopy) PMID:11554922; bir1-C95A (amino_acid_mutation, Overexpression, microscopy) PMID:11554922; 4 more
- bub3 (mitotic spindle checkpoint WD repeat protein Bub3): bub3delta (deletion, microscopy) PMID:19680287
- cam1 (calmodulin): cam1-E14 (amino_acid_mutation, Not assayed or wild type, microscopy) PMID:9264467
- cdc20 (DNA polymerase epsilon catalytic subunit Cdc20): cdc20-P7 (unknown, Not assayed or wild type, microscopy) PMID:23267073
- chp1 (heterochromatin (HP1) family chromodomain protein Chp1): chp1delta (deletion, microscopy) PMID:19362535
- cnp1 (centromere-specific histone H3 CENP-A): cnp1-GFP (fusion_or_chimera, Not assayed or wild type, microscopy) PMID:34849791; cnp1-P13A (amino_acid_mutation, Not assayed or wild type, microscopy) PMID:29194511; cnp1-P13A (amino_acid_mutation, Overexpression, microscopy) PMID:29194511; 12 more
- cnp3 (centromere protein): cnp3-GFP (fusion_or_chimera, Not assayed or wild type, microscopy) PMID:34849791; cnp3delta (deletion, microscopy) PMID:19758558
- csm1 (microtubule-site clamp monopolin complex subunit Csm1/Pcs1): csm1delta (deletion, microscopy) PMID:19758558; csm1delta (deletion, microscopy) PMID:12689592
- cut14 (condensin complex SMC subunit Smc2): cut14-208 (amino_acid_mutation, Not assayed or wild type, microscopy) PMID:18362178
- cut9 (anaphase-promoting complex TPR lobe subcomplex subunit Cut9/Apc6): cut9-665 (amino_acid_mutation, Not assayed or wild type, cell growth assay) PMID:35970865
- dad1 (DASH complex subunit Dad1): dad1-GFP (fusion_or_chimera, Not assayed or wild type, microscopy) PMID:34849791
- dam1 (DASH complex subunit Dam1): dam1delta (deletion, microscopy) PMID:18262494; dam1delta (deletion, microscopy) PMID:16079915
- dbp7 (ATP-dependent RNA helicase Dbp7): dbp7delta (deletion, microscopy) PMID:42231506
- ddb1 (protein Ddb1): ddb1delta (deletion, microscopy) PMID:12181326
- drp1 (RINT1 family protein): drp1-654 (amino_acid_mutation, Not assayed or wild type, microscopy) PMID:25269894
- ekc1 (protein phosphatase regulatory subunit Ekc1): ekc1-163 (unknown, Not assayed or wild type, cell growth assay) PMID:12773390
- fta1 (kinetochore protein fta1): fta1-ts (unknown, Not assayed or wild type, microscopy) PMID:19758558
- fta2 (CENP-P family protein Fta2): fta2-291 (amino_acid_mutation, Not assayed or wild type, microscopy) PMID:16855021; fta2-292 (amino_acid_mutation, Not assayed or wild type, microscopy) PMID:16855021
- hsk1 (Dbf4(Dfp1)-dependent protein kinase Hsk1): hsk1-89 (amino_acid_mutation, Not assayed or wild type, microscopy) PMID:11359920
- mal2 (kinetochore protein mal2): mal2-1 (amino_acid_mutation, Not assayed or wild type, Flow cytometry data) PMID:8887647; mal2-1 (amino_acid_mutation, Not assayed or wild type, Immunolocalization experiment data) PMID:12242294
- mal3 (microtubule-binding protein Mal3): mal3delta (deletion, microscopy) PMID:30973898
- mcl1 (DNA polymerase alpha accessory factor Mcl1): cos1-86 (partial_amino_acid_deletion, Not assayed or wild type, microscopy) PMID:18493607; cos1-7 (amino_acid_mutation, Not assayed or wild type, microscopy) PMID:18493607; cos1-17 (amino_acid_mutation, Not assayed or wild type, microscopy) PMID:18493607; 2 more
- mde4 (microtubule-site clamp monopolin complex subunit Mde4): mde4delta (deletion, microscopy) PMID:22264609
- mis12 (MIS12/MIND complex Mis12): mis12-GFP (fusion_or_chimera, Not assayed or wild type, microscopy) PMID:34849791; mis12-537 (amino_acid_mutation, Not assayed or wild type, microscopy) PMID:10398680; mis12-537 (amino_acid_mutation, Not assayed or wild type, microscopy) PMID:18362178; 1 more
- mis13 (MIS12/MIND complex Mis13/Dsn1): mis13-1 (unknown, Not assayed or wild type, microscopy) PMID:15502821
- mis16 (histone H4 chaperone, CENP-A recruiting complex CENP-A chaperone Mis16): mis16-53 (unknown, Not assayed or wild type, microscopy) PMID:28827290
- mis17 (kinetochore protein Mis17): mis17-362 (amino_acid_mutation, Not assayed or wild type, microscopy) PMID:21445296
- mis4 (adherin Mis4): mis4-242 (amino_acid_mutation, Not assayed or wild type, microscopy) PMID:9808627; mis4-450 (amino_acid_mutation, Not assayed or wild type, microscopy) PMID:39916665
- mis6 (centromere connector protein mis6): mis6-302 (amino_acid_mutation, Not assayed or wild type, microscopy) PMID:10398680; mis6-302 (amino_acid_mutation, Not assayed or wild type, microscopy) PMID:18362178; mis6-GFP (fusion_or_chimera, Not assayed or wild type, microscopy) PMID:34849791
- msd1 (microtubule-anchoring factor Msd1): msd1delta (deletion, Plasmid maintenance assay) PMID:17486116
- ndc80 (protein Ndc80): ndc80-GFP (fusion_or_chimera, Not assayed or wild type, microscopy) PMID:34849791
- nrm1 (protein nrm1): nrm1delta (deletion, microscopy) PMID:30635289
- nuc2 (anaphase-promoting complex TPR lobe subcomplex subunit Apc3): nuc2-663 (amino_acid_mutation, Not assayed or wild type, cell growth assay) PMID:9649518
- orc2 (origin recognition complex subunit Orc2): orc2delta (deletion, microscopy) PMID:8552194
- pcp1 (gamma tubulin complex linker, pericentrin/kendrin Pcp1): pcp1-18 (amino_acid_mutation, Not assayed or wild type, cell growth assay) PMID:19942852; pcp1-15 (amino_acid_mutation, Not assayed or wild type, cell growth assay) PMID:19942852
- pds5 (sister chromatid cohesion factor Pds5): pds5delta (deletion, cell growth assay) PMID:11861765
- peg1 (CLASP family microtubule-associated protein): cls1-28 (amino_acid_mutation, Not assayed or wild type, microscopy) PMID:31615768
- pka1 (cAMP-dependent protein kinase catalytic subunit Pka1): pka1delta (deletion, microscopy) PMID:37052630; pka1delta (deletion, Plasmid maintenance assay) PMID:37052630; pka1delta (deletion, microscopy) PMID:30973898
- pmt3 (small ubiquitin-like modifier pmt3): pmt3delta (deletion, Flow cytometry data) PMID:10567589
- ppe1 (serine/threonine protein phosphatase PP6 catalytic subunit Ppe1): ppe1delta (deletion, cell growth assay) PMID:12773390
- psc3 (mitotic cohesin complex non-SMC subunit Psc3): psc3-407 (amino_acid_mutation, Not assayed or wild type, microscopy) PMID:15507118
- psf2 (GINS complex subunit Psf2): psf2delta (deletion, microscopy) PMID:16199877
- rad21 (mitotic cohesin complex non-SMC subunit Rad21): rad21-K1 (unknown, Not assayed or wild type, microscopy) PMID:11359920; rad21-GFP (fusion_or_chimera, Not assayed or wild type, microscopy) PMID:34849791
- rad52 (DNA recombination mediator Rad52 (previously Rad22)): rad52delta (deletion, microscopy) PMID:28475874
- raf1 (CLRC ubiquitin ligase complex WD repeat subunit Raf1/Dos1): raf1delta (deletion, microscopy) PMID:23267073
- raf2 (CLRC ubiquitin ligase complex subunit Raf2): raf2delta (deletion, microscopy) PMID:23267073
- rfc3 (DNA replication factor C complex subunit Rfc3): rfc3delta (deletion, Flow cytometry data) PMID:10794172; rfc3-1 (amino_acid_mutation, Not assayed or wild type, Flow cytometry data) PMID:10588638
- rpt2 (proteasome regulatory particle base subunit RPT2): mts2-1 (unknown, Not assayed or wild type, microscopy) PMID:8247131
- scm3 (CENP-A histone chaperone Scm3): scm3-CT (partial_amino_acid_deletion, Ectopic, microscopy) PMID:38084929
- sgo2 (shugoshin Sgo2): sgo2delta (deletion, cell growth assay) PMID:14730319; sgo2delta (deletion, microscopy) PMID:19680287
- spc7 (outer kinetochore KNL network protein, KNL-1 family member, blinkin, Spc7): spc7-GFP (fusion_or_chimera, Not assayed or wild type, microscopy) PMID:34849791; spc7-23 (nucleotide_mutation, Not assayed or wild type, microscopy) PMID:24497846
- ssb1 (DNA replication factor A subunit Ssb1): ssb1-R339H (amino_acid_mutation, Not assayed or wild type, microscopy) PMID:9111307
- wee1 (protein kinase Wee1): wee1-50 (amino_acid_mutation, Not assayed or wild type, microscopy) PMID:38166399

Further genes annotated to more specific terms (28):
cut3, sim4, klp6, dhp1, mis19, dis2, cid14, ams2, dis1, ctf1, sos7, crb2, sfh1, mad1, asp1, ark1, mcm4, bub1, cwf15, cbf11, cid12, alp21, mph1, sim3, rad51,
cbp1, cka1, dim1

Phenotype: unequal mitotic sister chromatid segregation
A cellular process phenotype in which mitotic sister chromatid segregation fails to separate chromosomes into two equal masses. Unequal mitotic sister chromatid separation may be complete, with two distinct unequal DNA masses located at or near the ends of an elongated mitotic spindle, or incomplete.
Identifier: FYPO:0003241
Synonyms: chromosome missegregation; mitotic chromosome nondisjunction; unequal mitotic chromosome segregation; unequal mitotic sister chromatid segregation during vegetative growth
Parent terms: is a abnormal mitotic sister chromatid segregation
Child terms with annotated genes: complete but unequal mitotic sister chromatid segregation (29); incomplete, unequal mitotic sister chromatid segregation (9); unequal mitotic sister chromatid segregation following normal mitosis (7)
